NAV2 (Homo sapiens): relations recorded in MSigDB transcription factor motif sets

NAV2 has its expression controlled by HIF1A; HNF1A; HNF4A; LEF1; MAZ; MEIS1; NF1; SPI1; STAT3; TCF3; TCF4; ZBTB14.